CueR iModulon
Vibrio natriegens ATCC 14048, iModulonDB, dataset precise104

Regulator: CueR
Function: Copper resistance
Category: Element homeostasis
Overlap with the known regulon: precision 100%, recall 88%
Method: independent component analysis of an RNA expression compendium
Expression variance explained: 0.38%

Member genes:
- copA (PN96_RS09780): heavy metal translocating P-type ATPase [Inorganic ion transport and metabolism]
- copG (PN96_RS09785): DUF411 domain-containing protein [Function unknown]
- PN96_RS23115: hypothetical protein
- cusC (PN96_RS23120): TolC family protein [Cell wall/membrane/envelope biogenesis]
- cusB (PN96_RS23125): efflux RND transporter periplasmic adaptor subunit [Cell wall/membrane/envelope biogenesis]
- cusA (PN96_RS23130): efflux RND transporter permease subunit [Inorganic ion transport and metabolism]
- cusF (PN96_RS23135): copper-binding protein [Inorganic ion transport and metabolism]
